Gene list: Kidney-endothelial Cell
Species: Homo sapiens
Database: Enrichr library Tabula Sapiens
Set type: marker genes of a cell type
Resource: https://tabula-sapiens-portal.ds.czbiohub.org/

Genes (100):
- MT-ATP6 (mitochondrially encoded ATP synthase 6)
- KDR (kinase insert domain receptor)
- EIF1 (eukaryotic translation initiation factor 1)
- DEFB1 (defensin beta 1)
- HLA-A (major histocompatibility complex, class I, A)
- RPS27 (ribosomal protein S27)
- TMSB4X (thymosin beta 4 X-linked)
- MYL6 (myosin light chain 6)
- RPLP1 (ribosomal protein lateral stalk subunit P1)
- DDX17 (DEAD-box helicase 17)
- RNASE1 (ribonuclease A family member 1, pancreatic)
- CAVIN2 (caveolae associated protein 2)
- EEF1A1 (eukaryotic translation elongation factor 1 alpha 1)
- MT2A (metallothionein 2A)
- RPL34 (ribosomal protein L34)
- MT-CO1 (mitochondrially encoded cytochrome c oxidase I)
- VIM (vimentin)
- PECAM1 (platelet and endothelial cell adhesion molecule 1)
- SYNE1 (spectrin repeat containing nuclear envelope protein 1)
- IFITM2 (interferon induced transmembrane protein 2)
- CD81 (CD81 molecule)
- TPT1 (tumor protein, translationally-controlled 1)
- IFITM3 (interferon induced transmembrane protein 3)
- TIMP3 (TIMP metallopeptidase inhibitor 3)
- PLPP3 (phospholipid phosphatase 3)
- SLC12A1 (solute carrier family 12 member 1)
- S100A10 (S100 calcium binding protein A10)
- CD9 (CD9 molecule)
- MT-ND2 (mitochondrially encoded NADH dehydrogenase 2)
- RPS23 (ribosomal protein S23)
- TGFBR2 (transforming growth factor beta receptor 2)
- PLPP1 (phospholipid phosphatase 1)
- CTSD (cathepsin D)
- SPARCL1 (SPARC like 1)
- ADGRF5 (adhesion G protein-coupled receptor F5)
- HSP90B1 (heat shock protein 90 beta family member 1)
- MT-CYB (mitochondrially encoded cytochrome b)
- SEC14L1 (SEC14 like lipid binding 1)
- S100A6 (S100 calcium binding protein A6)
- FCN3 (ficolin 3)
- B2M (beta-2-microglobulin)
- RPL39 (ribosomal protein L39)
- RPS24 (ribosomal protein S24)
- MT-ND4L (mitochondrially encoded NADH 4L dehydrogenase)
- EMCN (endomucin)
- MT-CO2 (mitochondrially encoded cytochrome c oxidase II)
- RPS14 (ribosomal protein S14)
- JUND (JunD proto-oncogene, AP-1 transcription factor subunit)
- SPARC (secreted protein acidic and cysteine rich)
- MT-CO3 (mitochondrially encoded cytochrome c oxidase III)
- IGFBP7 (insulin like growth factor binding protein 7)
- RPL37A (ribosomal protein L37a)
- CLU (clusterin)
- HLA-B (major histocompatibility complex, class I, B)
- RPL41 (ribosomal protein L41)
- GNAS (GNAS complex locus)
- CD74 (CD74 molecule)
- AHNAK (AHNAK nucleoprotein)
- ADIRF (adipogenesis regulatory factor)
- ITGB1 (integrin subunit beta 1)
- MGP (matrix Gla protein)
- TXNIP (thioredoxin interacting protein)
- MT-ND4 (mitochondrially encoded NADH dehydrogenase 4)
- RPS27A (ribosomal protein S27a)
- H3-3B (H3.3 histone B)
- ITM2B (integral membrane protein 2B)
- KLF2 (KLF transcription factor 2)
- WFDC2 (WAP four-disulfide core domain 2)
- IL6ST (interleukin 6 cytokine family signal transducer)
- IGFBP5 (insulin like growth factor binding protein 5)
- SPTBN1 (spectrin beta, non-erythrocytic 1)
- PDK4 (pyruvate dehydrogenase kinase 4)
- PTMA (prothymosin alpha)
- RHOB (ras homolog family member B)
- MT-ND6 (mitochondrially encoded NADH dehydrogenase 6)
- ATP1B1 (ATPase Na+/K+ transporting subunit beta 1)
- HLA-C (major histocompatibility complex, class I, C)
- IL33R (interleukin 33 receptor)
- ACTG1 (actin gamma 1)
- ID1 (inhibitor of DNA binding 1)
- HLA-E (major histocompatibility complex, class I, E)
- NHERF2 (NHERF family PDZ scaffold protein 2)
- IFI27 (interferon alpha inducible protein 27)
- CRHBP (corticotropin releasing hormone binding protein)
- FLT1 (fms related receptor tyrosine kinase 1)
- GSN (gelsolin)
- MT-ND5 (mitochondrially encoded NADH dehydrogenase 5)
- MT-ND3 (mitochondrially encoded NADH dehydrogenase 3)
- EPAS1 (endothelial PAS domain protein 1)
- FOS (Fos proto-oncogene, AP-1 transcription factor subunit)
- TMSB10 (thymosin beta 10)
- RPS19 (ribosomal protein S19)
- RPL30 (ribosomal protein L30)
- SYNE2 (spectrin repeat containing nuclear envelope protein 2)
- APP (amyloid beta precursor protein)
- PTPRB (protein tyrosine phosphatase receptor type B)
- MT-ND1 (mitochondrially encoded NADH dehydrogenase 1)
- RPL11 (ribosomal protein L11)
- PLAT (plasminogen activator, tissue type)
- DDX5 (DEAD-box helicase 5)
